thymus development (GO:0048538)
Rattus norvegicus, miEAA, GO Annotations indirect mature

microRNAs (13):
rno-miR-1-3p, rno-miR-101a-3p, rno-miR-133a-5p, rno-miR-15b-5p, rno-miR-16-5p, rno-miR-200a-3p, rno-miR-221-3p, rno-miR-222-3p, rno-miR-24-3p, rno-miR-290, rno-miR-30a-5p, rno-miR-34a-5p, rno-miR-450a-5p
